Organism: Homo sapiens
Source: MSigDB 2026.2.Hs, BioCarta pathways

Members (5):
- TGM2 (transglutaminase 2)
- ADRA1B (adrenoceptor alpha 1B)
- PRKCA (protein kinase C alpha)
- PRKCB (protein kinase C beta)
- PLCD1 (phospholipase C delta 1)

Gene set: BIOCARTA_PLCD_PATHWAY
Phospholipase C d1 in phospholipid associated cell signaling
